iModulon: Vir-2 iModulon
Species: Staphylococcus aureus USA300
Database: iModulonDB, dataset staph_precise165
Function: Virulence
Category: functional
Method: independent component analysis of an RNA expression compendium
Expression variance explained: 1.29%

Member genes:
- USA300HOU_RS00515: tandem-type lipoprotein [Function unknown]
- spA (USA300HOU_RS00580): peptidoglycan-binding protein LysM [Cell wall/membrane/envelope biogenesis]
- USA300HOU_RS00655: hypothetical protein
- USA300HOU_RS01450: multidrug ABC transporter ATP-binding protein [Defense mechanisms]
- USA300HOU_RS01455: ABC transporter
- USA300HOU_RS01460: membrane protein
- USA300HOU_RS01465: hypothetical protein
- USA300HOU_RS01475: DUF5080 domain-containing protein
- USA300HOU_RS01480: CHAP domain-containing protein [Function unknown]
- esxA (USA300HOU_RS01485): virulence factor EsxA [Function unknown]
- esaA (USA300HOU_RS01490): type VII secretion protein EsaA [ Intracellular trafficking, secretion, and vesicular transport]
- USA300HOU_RS01495: protein EssA
- esaB (USA300HOU_RS01500): type VII secretion protein EsaB [Function unknown]
- essB (USA300HOU_RS01505): protein EssB [Function unknown]
- essC (USA300HOU_RS01510): protein EssC [Cell cycle control, cell division, chromosome partitioning]
- USA300HOU_RS01515: protein EsaC
- USA300HOU_RS01520: virulence factor EsxB
- USA300HOU_RS01525: DUF5081 domain-containing protein
- USA300HOU_RS01530: hypothetical protein
- USA300HOU_RS01535: hypothetical protein [Function unknown]
- USA300HOU_RS01610: cystatin-like fold lipoprotein
- USA300HOU_RS01615: membrane protein
- USA300HOU_RS04240: hypothetical protein
- USA300HOU_RS04245: hypothetical protein
- USA300HOU_RS04250: DUF5067 domain-containing protein
- USA300HOU_RS05145: hypothetical protein
- wceN (USA300HOU_RS05150): glycosyl transferase family 1 [Cell wall/membrane/envelope biogenesis]
- USA300HOU_RS06095: hypothetical protein
- ebH (USA300HOU_RS07340): hyperosmolarity resistance protein Ebh [Cell cycle control, cell division, chromosome partitioning]
- hlgB (USA300HOU_RS07650): gamma-hemolysin subunit A [Cell wall/membrane/envelope biogenesis]
- USA300HOU_RS15325: hypothetical protein
- USA300HOU_RS07970: hypothetical protein [Function unknown]
- hyL (USA300HOU_RS11940): hyaluronate lyase [Cell wall/membrane/envelope biogenesis]
- yhaI (USA300HOU_RS12675): DUF805 domain-containing protein [Function unknown]
- USA300HOU_RS14025: hypothetical protein
- USA300HOU_RS14030: type VII secretion effector
- auR (USA300HOU_RS14335): aureolysin [Amino acid transport and metabolism]
